Factor: NR1H3 (nuclear receptor subfamily 1 group H member 3) (part 1 of 3)
Species: Homo sapiens
Database: GTRD 20.06
Method: at least one ChIP-seq meta-cluster of the factor in the promoter, -1000 to +100 bp from the transcription start site

Bound genes (7241):
AAAS AADAC AADACP1 AAGAB AAMDC AAR2 AARS2 AASDH AATF ABCA1 ABCA10 ABCA15P ABCA17P ABCA3 ABCA4 ABCA7 ABCA9 ABCB6 ABCB8 ABCB9 ABCC10 ABCC2 ABCC3 ABCD3 ABCD4
ABCE1 ABCF2 ABCG1 ABHD12 ABHD13 ABHD16A ABHD17C ABHD2 ABHD5 ABI1 ABI2 ABL2 ABLIM1 ABLIM3 ABRACL ABT1 ABTB2 AC002310.2 AC002310.4 AC003988.1 AC003991.1 AC004053.1 AC004069.1 AC004231.3 AC004233.1
AC004233.2 AC004263.1 AC004477.3 AC004691.1 AC004870.2 AC004870.4 AC005008.2 AC005154.4 AC005256.1 AC005280.1 AC005606.2 AC005632.3 AC005696.1 AC005703.1 AC005828.4 AC005908.2 AC005912.2 AC005920.1 AC005921.2 AC005972.1 AC005972.3 AC006026.3 AC006063.1 AC006483.2 AC007403.1
AC007663.3 AC007849.1 AC007881.2 AC007950.2 AC007996.1 AC008063.2 AC008083.3 AC008438.2 AC008440.3 AC008507.2 AC008572.1 AC008738.1 AC008805.2 AC008840.1 AC008897.2 AC009088.3 AC009093.4 AC009126.1 AC009133.2 AC009133.4 AC009309.1 AC009486.1 AC009509.2 AC009511.2 AC009522.1
AC009812.1 AC010198.1 AC010271.2 AC010280.1 AC010327.5 AC010487.3 AC010542.2 AC010761.2 AC010761.5 AC010761.6 AC010768.2 AC010907.2 AC010967.2 AC010976.1 AC010983.1 AC010997.5 AC011445.2 AC011498.1 AC011601.1 AC011815.1 AC012065.1 AC012313.7 AC012313.9 AC012409.1 AC012501.2
AC013451.2 AC013565.3 AC013652.2 AC015795.1 AC015802.4 AC015912.1 AC015912.3 AC015936.2 AC016405.2 AC016738.1 AC016773.1 AC016831.1 AC016876.3 AC016957.2 AC018521.7 AC018814.1 AC019197.1 AC019349.1 AC020656.2 AC020765.2 AC020891.1 AC020978.4 AC021016.3 AC022182.1 AC022509.4
AC022784.6 AC023137.1 AC023794.6 AC023906.3 AC025766.1 AC026191.1 AC026401.1 AC026691.1 AC026726.1 AC026803.2 AC027031.2 AC027449.1 AC027601.3 AC027682.4 AC027801.1 AC034102.3 AC037486.1 AC044839.2 AC051619.6 AC051619.8 AC051649.1 AC053503.5 AC060766.4 AC062004.1 AC062015.1
AC064801.1 AC067930.1 AC068205.2 AC068675.1 AC068724.1 AC068831.6 AC073263.2 AC073283.2 AC073314.1 AC073530.1 AC073842.2 AC073896.4 AC074044.1 AC074050.2 AC074286.1 AC078802.1 AC078828.1 AC078850.2 AC078880.4 AC079171.1 AC079305.1 AC079305.3 AC083801.2 AC083843.2 AC083900.1
AC084018.1 AC084018.2 AC084082.1 AC084871.1 AC087190.2 AC087239.1 AC087501.1 AC087521.3 AC087623.3 AC090617.2 AC091212.1 AC091820.2 AC091965.1 AC092140.1 AC092431.1 AC092675.1 AC092720.1 AC092920.1 AC092944.1 AC093072.1 AC093152.1 AC093249.2 AC093424.1 AC093484.4 AC093503.1
AC093512.1 AC093732.1 AC093904.1 AC096536.2 AC096920.1 AC096992.2 AC097641.2 AC098934.4 AC099343.2 AC099541.1 AC100778.3 AC100791.1 AC100793.2 AC100835.1 AC103591.3 AC103702.1 AC103952.1 AC103987.2 AC104232.2 AC104389.2 AC104461.1 AC104506.1 AC104532.2 AC104534.1 AC104653.2
AC104695.4 AC104777.1 AC104823.1 AC105105.2 AC105935.1 AC106028.2 AC107884.2 AC108681.1 AC109322.1 AC110285.6 AC110769.2 AC111149.2 AC112236.2 AC114321.1 AC114488.3 AC114730.1 AC114956.1 AC114956.3 AC116025.2 AC118754.2 AC120498.9 AC121338.1 AC123595.1 AC123595.2 AC124067.4
AC124276.1 AC124861.1 AC125494.1 AC125603.1 AC126696.1 AC127002.2 AC127521.1 AC127522.1 AC128687.2 AC132872.1 AC133550.3 AC133552.5 AC135050.5 AC135178.4 AC135279.4 AC137579.1 AC137630.3 AC137834.2 AC138466.1 AC139530.1 AC142472.1 AC144450.1 AC145285.3 AC211476.2 AC233992.3
AC243585.2 AC254633.1 ACAA1 ACACA ACACB ACAD10 ACAD9 ACADM ACADSB ACAT1 ACBD4 ACBD5 ACCS ACIN1 ACLY ACO2 ACOT7 ACOX3 ACP2 ACSL1 ACSL3 ACSL5 ACSM3 ACSS2 ACTB
ACTG1 ACTG1P25 ACTMAP ACTN1 ACTN4 ACTR3 ACTR3B ACTR3C ACTR6 ACTRT3 ACVR1 ACY1 ACY3 ACYP1 ACYP2 AD000671.3 ADAM15 ADAM17 ADAM22 ADAMTS3 ADAMTS6 ADAMTS7P4 ADAP1 ADAP2 ADAR
ADAT1 ADAT2 ADAT3 ADCY3 ADCY4 ADCY7 ADD3 ADD3-AS1 ADGRA2 ADGRE5 ADGRF4 ADGRG1 ADGRG3 ADGRG7 ADGRL1 ADGRL2 ADNP ADPGK ADPRM ADPRS ADRA1D ADRM1 ADSS2 ADTRP AEBP2
AF064860.1 AF124730.1 AF213884.3 AFAP1L2 AFF1 AFF4 AFF4-DT AFG1L AFG3L2 AFTPH AGAP1 AGAP1-IT1 AGAP3 AGBL4-AS1 AGBL5 AGBL5-AS1 AGFG1 AGGF1 AGL AGMO AGO2 AGPAT3 AGPS AGPS-DT AGR2
AGR3 AGT AGXT AHCYL1 AHCYL2 AHI1 AHNAK AHRR AIFM1 AIFM2 AIG1 AIMP2 AJUBA AK9 AKAP1 AKAP1-DT AKAP13 AKAP3 AKAP6 AKAP9 AKNA AKNAD1 AKR1A1 AKR1B1 AKR1B10
AKR1C3 AKR1C4 AKR1D1 AKR7L AKT1S1 AKT2 AKTIP AL009181.1 AL021578.1 AL022318.1 AL023693.1 AL023881.1 AL031665.2 AL033381.2 AL034349.1 AL034428.1 AL035420.3 AL049775.3 AL049780.2 AL049794.2 AL049796.1 AL078645.1 AL117332.1 AL117379.1 AL121759.2
AL121790.2 AL121890.5 AL121970.1 AL132642.1 AL132712.1 AL133304.1 AL133410.1 AL133551.1 AL136298.1 AL136982.7 AL136985.2 AL136987.1 AL137060.3 AL137071.1 AL137796.1 AL137802.2 AL138760.1 AL138831.2 AL138899.1 AL138966.2 AL139246.4 AL139383.1 AL139412.1 AL139420.2 AL157937.1
AL158151.4 AL160291.1 AL160408.4 AL161640.1 AL161938.1 AL162171.1 AL162595.2 AL163953.1 AL352984.1 AL353622.2 AL353651.1 AL353708.3 AL353801.3 AL353803.4 AL354892.1 AL355001.2 AL355076.2 AL355303.1 AL355870.1 AL356488.2 AL356859.1 AL357033.3 AL357314.1 AL358933.1 AL359182.1
AL359258.2 AL359636.1 AL359711.2 AL360012.1 AL365356.4 AL365436.2 AL390294.1 AL392046.1 AL392172.1 AL445309.1 AL450344.3 AL450468.2 AL450992.1 AL451042.1 AL451085.1 AL451137.2 AL513211.1 AL513314.2 AL513320.1 AL583722.1 AL583722.2 AL590302.1 AL590644.1 AL590666.3 AL592430.2
AL645608.8 AL662797.1 AL662844.4 AL731566.3 AL807740.1 ALAS1 ALCAM ALDH18A1 ALDH1A1 ALDH1A2 ALDH3A1 ALDH3A2 ALDH3B1 ALDH3B2 ALDH7A1 ALDH7A1P2 ALDOA ALG1 ALG10 ALG10B ALG13 ALG14 ALG1L1P ALG3 ALG9
ALKBH1 ALKBH2 ALKBH3 ALKBH3-AS1 ALKBH8 ALOX5AP ALOXE3 ALPK1 ALPL AMACR AMBRA1 AMD1 AMDHD1 AMIGO2 AMMECR1L AMN1 AMOTL2 AMPD3 ANAPC10 ANAPC16 ANAPC2 ANAPC5 ANAPC7 ANGEL1 ANGPTL1
ANGPTL3 ANK3 ANKFN1 ANKHD1 ANKMY1 ANKRD1 ANKRD11 ANKRD13A ANKRD13C ANKRD13C-DT ANKRD13D ANKRD17 ANKRD17-DT ANKRD2 ANKRD20A5P ANKRD22 ANKRD24 ANKRD28 ANKRD40 ANKRD40CL ANKRD46 ANKRD54 ANKRD55-AS1 ANKRD9 ANKS1B
ANKS4B ANKZF1 ANO3 ANO6 ANO7 ANO8 ANXA1 ANXA10 ANXA11 ANXA2 ANXA2R ANXA3 ANXA4 ANXA9 AOAH AOPEP AOX1 AP000640.1 AP000769.2 AP000781.1 AP000944.1 AP001107.3 AP001160.2 AP001160.3 AP001208.1
AP001267.2 AP001267.4 AP001363.2 AP001432.1 AP002433.1 AP002478.2 AP003064.1 AP003174.1 AP003419.3 AP003472.2 AP003555.2 AP004609.1 AP005264.1 AP005329.3 AP006547.1 AP1AR AP1B1 AP1G1 AP1G2 AP1M1 AP2A1 AP2S1 AP3B1 AP3B2 AP3S1
AP3S2 AP4B1 AP4E1 AP4M1 AP5M1 AP5S1 APBB3 APH1A API5 APLF APLP2 APMAP APOBEC3B APOH APOL2 APOLD1 APOM APOOL APP APPBP2 AQP3 AQP7 AQR ARAP1 ARB2A
AREL1 ARFGAP2 ARFRP1 ARG2 ARHGAP1 ARHGAP10 ARHGAP11A ARHGAP12 ARHGAP21 ARHGAP26 ARHGAP27 ARHGAP29 ARHGAP29-AS1 ARHGAP31-AS1 ARHGAP32 ARHGAP4 ARHGAP42-AS1 ARHGAP45 ARHGDIB ARHGEF1 ARHGEF10L ARHGEF12 ARHGEF16 ARHGEF17 ARHGEF17-AS1
ARHGEF2 ARHGEF2-AS1 ARHGEF26 ARHGEF37 ARHGEF38 ARID1A ARID1B ARID2 ARID3B ARID5B ARIH1 ARK2N ARL13B ARL14 ARL14EP ARL14EPL ARL14EPP1 ARL2 ARL2-SNX15 ARL2BP ARL4A ARL5B ARL6IP5 ARMC3 ARMC7
ARMCX5 ARMCX5-GPRASP2 ARMH1 ARMH3 ARNT ARPC1A ARPC2 ARPC3 ARPC5L ARPIN ARPIN-AP3S2 ARPP19 ARRB1 ARRDC2 ARRDC3 ARRDC4 ARSB ARSD ARSG ARSJ ARSK ARVCF ASAH1 ASAP2 ASB14
ASB7 ASCC1 ASCC2 ASF1A ASNSD1 ASPH ASPHD1 ASPSCR1 ASRGL1 ASTILCS ASTL ASXL2 ATAD2 ATAD2B ATAD3A ATAD5 ATE1 ATF1 ATF5 ATF6 ATF6-DT ATF7 ATF7-NPFF ATG12 ATG16L1
ATG4C ATG5 ATG9A ATG9B ATL1 ATL2 ATMIN ATN1 ATOSA ATOSB ATP10B ATP13A4 ATP1B1 ATP2B1 ATP2B4 ATP2C1 ATP5F1B ATP5MC2 ATP5MC3 ATP5MF ATP5MF-PTCD1 ATP5MJ ATP5MK ATP5PB ATP6V0A1
ATP6V0C ATP6V0CP3 ATP6V0D1 ATP6V0D1-DT ATP6V0E2 ATP6V1B1 ATP6V1G2 ATP6V1G2-DDX39B ATP7A ATP8B1 ATP8B1-AS1 ATP8B3 ATR ATXN1 ATXN10 ATXN1L ATXN2 ATXN2L ATXN7L1 AUP1 AURKA AVL9 AVPI1 AXDND1 AXIN2
AXL AZGP1 B2M B3GALNT1 B3GALNT2 B3GALT4 B3GALT6 B3GAT3 B3GLCT B4GAT1 B4GAT1-DT B9D1 BAALC BABAM1 BABAM2 BACE2 BACH2 BAG1 BAG2 BAG3 BAG4 BAG6 BAIAP2 BAIAP2-DT BAIAP2L2
BAK1 BANF1 BANK1 BANP BAP1 BARHL1 BATF BATF2 BAZ1B BAZ2A BAZ2B BBC3 BBOX1 BBS1 BBS4 BBX BCAM BCAR1 BCAR3 BCAS1 BCAS3 BCDIN3D-AS1 BCL11B BCL2L1 BCL2L11
BCL2L12 BCL2L13 BCL2L15 BCL3 BCL6 BCL7B BCL9L BCORL1 BCS1L BCYRN1 BDH1 BDH2 BDNF-AS BDP1 BEGAIN BEST1 BEST3 BET1 BFAR BFSP1 BGLAP BHLHE41 BICD1 BICD2 BICDL1
BICDL2 BICRA BICRA-AS2 BIN1 BIRC2 BIVM BLCAP BLOC1S1 BLOC1S5 BLOC1S5-TXNDC5 BLVRB BLZF1 BMF BMP1 BMP4 BMPR1A BMS1 BMS1P4 BMS1P4-AGAP5 BNIP1 BNIP2 BOD1 BOD1L1 BORCS5 BORCS7
BORCS8 BPHL BPI BPIFC BPNT1 BRAF BRAP BRCA1 BRCA2 BRD10 BRD2 BRD3 BRI3 BRI3BP BRINP2 BRIX1 BRK1 BRMS1 BRPF3 BRWD1 BRWD3 BSCL2 BSDC1 BTAF1 BTBD16
BTBD18 BTBD19 BTG1 BTG2 BTG2-DT BTK BTRC BUB1B BUD13 BUD13-DT BUD31 BX284668.6 BX323046.1 BYSL BZW1 BZW1-AS1 BZW2 C10orf90 C11orf21 C11orf24 C11orf52 C11orf68 C11orf71 C11orf86 C11orf98
C12orf57 C12orf60 C12orf76 C13orf46 C15orf40 C15orf61 C17orf113 C17orf67 C17orf75 C18orf32 C19orf33 C19orf47 C19orf73 C1D C1GALT1 C1GALT1C1L C1orf116 C1orf21 C1orf226 C1orf52 C1QTNF1-AS1 C1RL C2CD2 C2CD3 C2CD5
C2orf42 C3orf52 C4BPB C4orf36 C4orf46 C5orf15 C5orf34 C5orf52 C6orf141 C6orf52 C6orf62 C6orf89 C8orf33 C8orf76 C9orf152 C9orf72 CA13 CA2 CA9 CAB39 CABP1 CACNA1A CACNB1 CACNB3 CADM2
CAGE1 CALB2 CALCOCO1 CALHM5 CALM1 CALM2 CALM3 CALML4 CAMK2D CAMK2N1 CAMLG CAMP CAMTA2 CANT1 CAP1 CAPG CAPN1 CAPN1-AS1 CAPN10 CAPN13 CAPN2 CAPN8 CAPN9 CAPNS1 CAPRIN2
CAPS CAPS2 CAPZA2 CAPZB CARD10 CARD14 CARD19 CARD6 CARD8 CARS2 CASC11 CASC9 CASD1 CASP10 CASP4 CASP8 CASP9 CAST CASTOR3P CASZ1 CATIP CATSPERB CATSPERG CAV1 CBFA2T2
CBL CBLC CBLL1 CBR1 CBX4 CBY1 CCAR1 CCAR2 CCDC107 CCDC112 CCDC12 CCDC121 CCDC125 CCDC138 CCDC146 CCDC159 CCDC162P CCDC170 CCDC174 CCDC186 CCDC190 CCDC191 CCDC192 CCDC198 CCDC3
CCDC33 CCDC38 CCDC47 CCDC50 CCDC57 CCDC59 CCDC6 CCDC77 CCDC80 CCDC82 CCDC83 CCDC85C CCDC86 CCDC88A CCDC88B CCDC9 CCDC92B CCDC97 CCDC9B CCHCR1 CCL15 CCN1 CCN2 CCNA2 CCNB3
CCNC CCND1 CCNDBP1 CCNG2 CCNJL CCNL1 CCNQ CCNT1 CCR5AS CCRL2 CCSER1 CCT4 CCT6A CCT6B CCT7 CCT8 CCZ1B CCZ1P1 CD151 CD164 CD22 CD274 CD276 CD2BP2 CD46
CD55 CD58 CD63 CD63-AS1 CD68 CD70 CD80 CD82 CDA CDAN1 CDC14B CDC16 CDC20 CDC20-DT CDC23 CDC25C CDC26 CDC34 CDC42EP1 CDC42EP3 CDC42EP4 CDC42SE1 CDC50B CDC6 CDC73
CDCA3 CDCA4P1 CDCA5 CDCA7 CDCA7L CDCP1 CDH1 CDH24 CDH26 CDHR3 CDHR4 CDHR5 CDIN1 CDIPT CDIPTOSP CDK11A CDK12 CDK13 CDK19 CDK2 CDK20 CDK5 CDK5R1 CDK5RAP1 CDK5RAP2
CDK6 CDK6-AS1 CDK8 CDKAL1 CDKL1 CDKL3 CDKN2B CDKN2C CDR2 CDS1 CEACAM1 CEACAM16-AS1 CEACAM18 CEACAM19 CEBPB CEBPB-AS1 CEBPD CEBPZ CEBPZOS CELF1 CELSR1 CELSR3 CEMIP2 CENATAC CENPH
CENPL CENPO CENPP CENPQ CENPU CEP112 CEP170B CEP350 CEP41 CEP76 CEP89 CEP95 CEPT1 CERS2 CERS6 CERT1 CETN3 CETN3-AS1 CETP CFAP20 CFAP221 CFAP418 CFAP45 CFAP69 CFB
CFDP1 CFL1 CFLAR CFLAR-AS1 CFTR CGN CGRRF1 CHCHD1 CHCHD2 CHD1 CHD1L CHD2 CHD3 CHD4 CHD8 CHD9 CHEK1 CHEK2 CHI3L2 CHILL1 CHKA CHKB CHKB-DT CHMP1B CHMP2A
CHMP2B CHMP4B CHMP5 CHN1 CHN2 CHPF2 CHRAC1 CHRM1-AS1 CHRM4 CHRNB4 CHST11 CHTF18 CHUK CIAO2A CIAO3 CIAPIN1 CIC CIDEC CIDECP1 CIITA CILK1 CIPC CIRBP CISD3 CITED2
CIZ1 CKAP5 CKS2 CLASP1 CLASRP CLCF1 CLCN3 CLDN1 CLDN10 CLDN14-AS1 CLDN16 CLDN2 CLDN4 CLDN6 CLDN7 CLEC4OP CLGN CLHC1 CLIC1 CLIC3 CLIC4 CLINT1 CLIP1 CLIP4 CLK1
CLK2 CLK3 CLK4 CLMP CLN3 CLN5 CLN6 CLN8 CLN8-AS1 CLNK CLNS1A CLP1 CLPB CLPTM1 CLRN3 CLU CLUH CLUL1 CMC2 CMTM3 CMTR1 CNBD2 CNDP2 CNEP1R1 CNGA1
CNIH1 CNIH3 CNN2 CNN3 CNOT11 CNOT12 CNOT2 CNOT9 CNPPD1 CNTNAP2 COA1 COA4 COA6 COASY COBLL1 COG1 COG3 COG7 COG8 COIL COL16A1 COL17A1 COL27A1 COL4A2 COL7A1
COLCA1 COLEC11 COLGALT1 COLQ COMMD1 COMMD2 COMMD4 COMMD6 COMMD9 COMT COMTD1 COPA COPB1 COPB2 COPB2-DT COPS2 COPS4 COPS5 COPS7B COPS8 COPS8-DT COPS9 COQ2 COQ3 COQ4
COQ5 COQ6 COQ8B COQ9 CORO7 COSMOC COTL1 COX11 COX16 COX18 COX19 COX4I1 COX5A COX5B COX6A1 COX6A2 COX6B1 COX6B2 COX7A2 COX7B COX7C COX8A COXFA4L2 COXFA4L3 CP
CPA3 CPB2-AS1 CPEB3 CPED1 CPLANE1 CPNE1 CPNE2 CPNE3 CPSF1 CPSF4 CPSF6 CPT1C CPT2 CRACR2B CRAT CRBN CREB3 CREB3L2-AS1 CREB3L4 CREB5 CREBL2 CREBRF CREM CRIP2 CRIPTO
CRKL CRLS1 CROCCP2 CRPPA-AS1 CRTC2 CRTC3 CRYBG1 CRYBG2 CRYGS CRYZ CRYZL2P CRYZL2P-SEC16B CSAD CSDE1 CSF2 CSGALNACT1 CSK CSKMT CSNK1A1 CSNK1D CSNK1E CSNK1G3 CSNK2A1 CSPP1 CSRNP2
CSRP1 CSRP1-AS1 CSTF1 CSTF2T CSTF3 CSTF3-DT CSTPP1 CT62 CT70 CTCF CTDNEP1 CTDSP1 CTNNA1 CTNNA1-AS1 CTNNA2 CTNNB1 CTNNBIP1 CTNNBL1 CTNND1 CTR9 CTSA CTSB CTSC CTSD CTSE
CTSH CTSZ CTTN CUBN CUEDC1 CUEDC2 CUL3 CUL4A CUL7 CUL9 CUX1 CWC15 CWC25 CWC27 CWF19L1 CWF19L2 CXCL17 CXCL2 CXCL3 CXCL8 CXXC4 CXXC5 CYB561 CYB561D1 CYB5R4
CYBA CYC1 CYCS CYP1A1 CYP1B1 CYP1B1-AS1 CYP20A1 CYP26B1 CYP2B6 CYP2C18 CYP2R1 CYP2S1 CYP3A4 CYP3A5 CYP3A51P CYP4A11 CYP4B1 CYP4F12 CYP4F3 CYP4F8 CYP51A1 CYP51A1-AS1 CYREN CYRIB CYSTM1
CYTH1 CYTIP DAAM1 DAB1 DAB2IP DAG1 DAGLB DARS2 DAXX DAZAP1 DBF4 DBF4B DBNL DBP DBR1 DCAF1 DCAF11 DCAF17 DCBLD2 DCDC1 DCDC2B DCLRE1B DCLRE1C DCP1A DCPH1
DCTN1 DCTN2 DCTPP1 DCUN1D4 DCUN1D5 DDAH2 DDB1 DDB2 DDC DDC-AS1 DDIAS DDIT4 DDOST DDR1 DDR2 DDRGK1 DDX1 DDX10 DDX11L10 DDX18 DDX19A DDX19A-DT DDX21 DDX23 DDX27
DDX39BP2 DDX41 DDX42 DDX46 DDX47 DDX5 DDX51 DDX55 DDX60L DEAF1 DEDD DEDD2 DEF6 DEFB1 DEGS2 DELEC1 DENND1A DENND2B DENND2D DENND3 DENND3-AS1 DENND4B DENND5B-AS1 DENND6A-DT DENR
DEPDC4 DEPP1 DEPTOR DERA DESI2 DET1 DFFA DGAT1 DGCR6L DGCR8 DGKA DGUOK DHDDS DHFR2 DHRS1 DHRS13 DHRS3 DHRS4-AS1 DHRS9 DHTKD1 DHX16 DHX29 DHX8 DIAPH1 DIAPH1-AS1
DIAPH2-AS1 DIAPH3-AS1 DIDO1 DIMT1P1 DIP2C DIP2C-AS1 DIRAS2 DISC1 DIXDC1 DKK1 DLAT DLEU2 DLG2 DLG3 DLG5 DLGAP1-AS6 DLGAP4 DLL1 DMAC2 DMAC2L DMAP1 DMGDH DMKN DMXL2 DNAAF11
DNAAF19 DNAAF5 DNAH11 DNAH7 DNAH9 DNAI1 DNAJB1 DNAJB11 DNAJB12 DNAJB2 DNAJB4 DNAJB9 DNAJC11 DNAJC16 DNAJC17 DNAJC19 DNAJC2 DNAJC24 DNAJC25 DNAJC25-GNG10 DNAJC5B DNAJC9-AS1 DNASE1 DNASE1L1 DNM1L
DNMBP DNMBP-AS1 DNPEP DOCK6 DOCK9 DOK4 DOK7 DOT1L DPF2 DPH6 DPH7 DPM1 DPP3 DPP8 DPP9 DPPA2 DPY19L2 DPY19L3 DPY19L3-DT DPY19L4 DPYSL2 DR1 DRAM2 DRAP1 DRC10
DRC12 DRG1 DRG2 DSC2 DSCC1 DSG1-AS1 DST DSTN DSTYK DTD1 DTL DTNB DTWD1 DTX3L DTX4 DUS1L DUS2 DUS4L DUSP10 DUSP11 DUSP12 DUSP14 DUSP16 DUSP28 DUSP3
DUSP5 DUSP6 DYNC2LI1 DYNLRB1 DYNLT1 DYNLT2 DYNLT3 DYRK4 DZANK1 DZIP1 E2F6 E2F7 E4F1 EBAG9 EBPL ECD ECE1 ECE2 ECH1 ECHDC1 ECI1 ECSIT ECT2 ECT2L EDC3
EDC4 EDEM1 EDEM3 EDN1 EDRF1-DT EEF1A1 EEF1A1P23 EEF1AKMT3 EEF1B2 EEF1D EEF1G EEF2 EEF2K EEFSEC EEIG2 EEPD1 EFCAB14 EFCAB7 EFHC1 EFHD1 EFL1 EFNA1 EFNA3 EFNA4 EFNA4-EFNA3
EFNA5 EFTUD2 EGF EGILA EGLN2 EGOT EHBP1 EHBP1L1 EHD1 EHD2 EHD4 EHF EHHADH EHMT1 EHMT2 EIF1AD EIF1B EIF2AK1 EIF2AK2 EIF2B1 EIF2B2 EIF2B3 EIF2B4 EIF2B5 EIF2D
EIF2S2 EIF2S3 EIF3E EIF3F EIF3G EIF3H EIF3J EIF3J-DT EIF3K EIF3L EIF3M EIF4A2 EIF4B EIF4E EIF4E2 EIF4G1 EIF4G2 EIF4G3 EIF5A EIF5A2 EIF5B EIF6 EIPR1 ELAC2 ELF1
ELF3 ELF5 ELK4 ELL2 ELL3 ELN-AS1 ELOVL1 ELOVL6 ELP3 ELP5 EMC1-AS1 EMC4 EMC6 EMC7 EMC8 EME1 EME2 EMILIN2 EML2 EML2-AS1 EMP1 EMSY EMSY-DT ENAH ENC1
ENKUR ENO1 ENO1-AS1 ENO3 ENOSF1 ENPP3 ENSA ENSG00000064489 ENSG00000100101 ENSG00000111671 ENSG00000111780 ENSG00000111850 ENSG00000115239 ENSG00000116957 ENSG00000119812 ENSG00000120341 ENSG00000120709 ENSG00000124224 ENSG00000124593 ENSG00000137843 ENSG00000139323 ENSG00000145391 ENSG00000148362 ENSG00000154874 ENSG00000158169
ENSG00000158747 ENSG00000159216 ENSG00000163156 ENSG00000164393 ENSG00000166272 ENSG00000167774 ENSG00000170919 ENSG00000174840 ENSG00000176933 ENSG00000177337 ENSG00000179038 ENSG00000179362 ENSG00000185168 ENSG00000186301 ENSG00000186854 ENSG00000187534 ENSG00000188002 ENSG00000196085 ENSG00000196096 ENSG00000196295 ENSG00000196605 ENSG00000197099 ENSG00000197182 ENSG00000197536 ENSG00000198106
ENSG00000198788 ENSG00000202360 ENSG00000203441 ENSG00000203804 ENSG00000204055 ENSG00000204709 ENSG00000205361 ENSG00000205534 ENSG00000205622 ENSG00000206828 ENSG00000213310 ENSG00000213376 ENSG00000213486 ENSG00000213594 ENSG00000213904 ENSG00000214145 ENSG00000214289 ENSG00000214439 ENSG00000214533 ENSG00000214900 ENSG00000215110 ENSG00000215154 ENSG00000215486 ENSG00000215878 ENSG00000216621
ENSG00000217094 ENSG00000217801 ENSG00000218018 ENSG00000218586 ENSG00000219993 ENSG00000220347 ENSG00000220412 ENSG00000223396 ENSG00000223401 ENSG00000223473 ENSG00000223546 ENSG00000223669 ENSG00000223734 ENSG00000223745 ENSG00000223812 ENSG00000224032 ENSG00000224093 ENSG00000224157 ENSG00000224167 ENSG00000224311 ENSG00000224358 ENSG00000224467 ENSG00000224493 ENSG00000224505 ENSG00000224579
ENSG00000224727 ENSG00000224897 ENSG00000224968 ENSG00000225336 ENSG00000225442 ENSG00000225506 ENSG00000225511 ENSG00000225513 ENSG00000225642 ENSG00000225727 ENSG00000225760 ENSG00000225880 ENSG00000225914 ENSG00000225969 ENSG00000225981 ENSG00000226054 ENSG00000226133 ENSG00000226330 ENSG00000226445 ENSG00000226472 ENSG00000226580 ENSG00000226652 ENSG00000226819 ENSG00000226856 ENSG00000226864
ENSG00000226912 ENSG00000226942 ENSG00000226944 ENSG00000226968 ENSG00000227014 ENSG00000227036 ENSG00000227038 ENSG00000227248 ENSG00000227371 ENSG00000227398 ENSG00000227492 ENSG00000227540 ENSG00000227615 ENSG00000227634 ENSG00000227671 ENSG00000227702 ENSG00000227775 ENSG00000228175 ENSG00000228236 ENSG00000228238 ENSG00000228242 ENSG00000228265 ENSG00000228274 ENSG00000228288 ENSG00000228293
ENSG00000228323 ENSG00000228327 ENSG00000228350 ENSG00000228437 ENSG00000228481 ENSG00000228482 ENSG00000228620 ENSG00000228624 ENSG00000228737 ENSG00000228782 ENSG00000228791 ENSG00000228903 ENSG00000228917 ENSG00000229143 ENSG00000229155 ENSG00000229167 ENSG00000229291 ENSG00000229334 ENSG00000229473 ENSG00000229666 ENSG00000229766 ENSG00000229862 ENSG00000229931 ENSG00000229947 ENSG00000230024
ENSG00000230098 ENSG00000230118 ENSG00000230385 ENSG00000230438 ENSG00000230530 ENSG00000230710 ENSG00000230731 ENSG00000231170 ENSG00000231471 ENSG00000231529 ENSG00000231566 ENSG00000231770 ENSG00000232096 ENSG00000232098 ENSG00000232298 ENSG00000232725 ENSG00000232756 ENSG00000232874 ENSG00000232897 ENSG00000233058 ENSG00000233098 ENSG00000233117 ENSG00000233124 ENSG00000233203 ENSG00000233396
ENSG00000233780 ENSG00000233825 ENSG00000233937 ENSG00000234076 ENSG00000234279 ENSG00000234690 ENSG00000234811 ENSG00000234967 ENSG00000235021 ENSG00000235083 ENSG00000235214 ENSG00000235280 ENSG00000235354 ENSG00000235491 ENSG00000235497 ENSG00000235501 ENSG00000235549 ENSG00000235645 ENSG00000235790 ENSG00000235888 ENSG00000236008 ENSG00000236107 ENSG00000236269 ENSG00000236307 ENSG00000236318
ENSG00000236352 ENSG00000236420 ENSG00000236527 ENSG00000236643 ENSG00000236751 ENSG00000237074 ENSG00000237166 ENSG00000237352 ENSG00000237493 ENSG00000237494 ENSG00000237637 ENSG00000237945 ENSG00000238110 ENSG00000238123 ENSG00000238266 ENSG00000239332 ENSG00000239552 ENSG00000239969 ENSG00000240216 ENSG00000240875 ENSG00000241146 ENSG00000241456 ENSG00000241907 ENSG00000241990 ENSG00000242073
ENSG00000242136 ENSG00000242366 ENSG00000242770 ENSG00000242797 ENSG00000242849 ENSG00000243280 ENSG00000243498 ENSG00000243766 ENSG00000244036 ENSG00000244086 ENSG00000244167 ENSG00000244479 ENSG00000244480 ENSG00000244541 ENSG00000244560 ENSG00000244619 ENSG00000245281 ENSG00000245322 ENSG00000245330 ENSG00000245552 ENSG00000245750 ENSG00000245904 ENSG00000245910 ENSG00000246250 ENSG00000246334
ENSG00000247199 ENSG00000247324 ENSG00000248161 ENSG00000248275 ENSG00000248503 ENSG00000248538 ENSG00000248740 ENSG00000248807 ENSG00000248846 ENSG00000248925 ENSG00000248949 ENSG00000248993 ENSG00000248996 ENSG00000249069 ENSG00000249345 ENSG00000249540 ENSG00000249673 ENSG00000249776 ENSG00000249834 ENSG00000249898 ENSG00000249956 ENSG00000250222 ENSG00000250247 ENSG00000250256 ENSG00000250264
ENSG00000250282 ENSG00000250299 ENSG00000250522 ENSG00000250603 ENSG00000250634 ENSG00000250654 ENSG00000250678 ENSG00000250770 ENSG00000250910 ENSG00000250929 ENSG00000251038 ENSG00000251079 ENSG00000251131 ENSG00000251151 ENSG00000251161 ENSG00000251396 ENSG00000251537 ENSG00000251685 ENSG00000252211 ENSG00000252787 ENSG00000253120 ENSG00000253125 ENSG00000253172 ENSG00000253227 ENSG00000253428
